Organism: Rattus norvegicus
Source: miEAA, GO Annotations indirect mature

microRNAs (7):
rno-miR-139-5p, rno-miR-132-3p, rno-miR-30a-5p, rno-miR-124-3p, rno-miR-29b-3p, rno-miR-195-5p, rno-miR-181a-5p

microRNA set: synaptic membrane (GO:0097060)
